# ceh-30 (Homeobox protein ceh-30)

Organism: Caenorhabditis elegans
Source: GTRD 18.06
Method: at least one ChIP-seq meta-cluster of the factor in the promoter, -1000 to +100 bp from the transcription start site

Bound genes (119):
21ur-12279, 21ur-13616, 21ur-3824, 21ur-3995, atp-1, atx-2, bop-1, C06A1.9, C14F11.14, C16C10.4, C17H12.2, C24G6.10, C24G6.12, C33G3.12, C33G3.t2, C42D8.14, C42D8.t1, cdc-48.1, cox-6B, cyc-2.1, dld-1, dnj-19, dnj-29, drr-2, ecps-1,
eelo-2, eif-3.B, eif-3.J, ekl-4, F30A10.9, F36A2.7, F36H1.17, F56F3.10, F56F3.11, fld-1, glp-4, gpap-1, his-37, hmg-1.1, hsp-16.11, ifet-1, ikke-1, impt-1, ins-39, ints-4, K05C4.2, K11H12.12, K11H12.13, K11H12.8, knl-3,
LLC1.120, mcrs-1, mir-354, mir-51, mrps-28, ndua-2, nduc-2, nhr-12, nhr-256, nhr-47, nspc-17, pcn-1, plrg-1, pqn-51, rnf-121, rpb-11, rpl-15, rpl-18A, rpl-3, rpl-31, rpl-35, rpl-37A, rpr-1, rps-20, rps-28,
rps-3A, rsr-1, sac-2, sar-1, scpr-1, set-16, set-26, smu-1, sre-23, sri-5, swsn-3, T02E1.9, T03F7.14, T03F7.8, T10B5.3, T13C5.6, tsr-2, ubxn-2, usp-48, vha-8, vps-28, vps-37, W01G7.4, Y17G9B.5, Y41D4B.4,
Y43F8B.20, Y43F8C.22, Y46E12BL.2, Y48B6A.18, Y48B6A.23, Y52B11A.3, Y53G8B.2, Y53G8B.t4, Y53G8B.t5, Y71H2AM.20, Y87G2A.1, Y87G2A.16, Y87G2A.18, Y87G2A.2, Y87G2A.25, ZK265.10, ZK697.16, ZK994.7, ZK994.t2
